Organism: Homo sapiens
Source: miEAA, miRTarBase mature

microRNAs (3):
- hsa-miR-21-5p
- hsa-miR-218-5p
- hsa-miR-222-3p

microRNA set: AUTS2
